# EXO84

Organism: Saccharomyces cerevisiae
Source: YeastEnrichr library PPI Hubs BioGRID 2018
Set type: interaction partners of the named gene

Genes (52):
ATG17 BEM1 BOI1 BOI2 BUL1 CCR4 CDC28 CDC3 CHM7 CTF19 DYN1 EXO70 EXO84 GOLGA2 HHT1 HHT2 HMS2 HOB2 IKZF3 ISW1 IVY1 KXD1 MUK1 MUM2 MYO2
NNF2 NUF2 NUP57 PRP8 RPB3 RTG3 SEC1 SEC10 SEC15 SEC3 SEC5 SEC6 SEC8 SHE2 SMY1 SNC2 SNP1 SRO7 SRO77 SSB2 SSO2 STE20 TCB2 TSC11 ULP2
VPS54 VPS9
